# HMG20A (high mobility group 20A)

Organism: Homo sapiens
Source: ChEA3 tissue library, ovary
Content: genes co-expressed with the factor in samples of this tissue

Co-expressed genes (300):
ASNSD1, XRCC5, MTPN, CGGBP1, FBXO28, SEPTIN2, YTHDF2, MORF4L1, SRP9, EIF4G2, CSNK2A1, INTS7, TSPAN3, ORMDL1, SLC71A1, IREB2, BTBD1, INTS14, CUL1, NUP205, API5, DESI2, TSN, PIP5K1A, RIMOC1,
SF3B1, SIKE1, CEP20, SCYL2, OSGEPL1, TOMM20, POLR2B, ZFR, ZNF146, AP3M1, ACTR2, HNRNPR, OLA1, SRSF3, AGFG1, RBBP4, C5orf15, UBE2D3, PRKRA, COMMD2, ADAM10, MSH2, POLR2M, XRN2, TFRC,
PPP4R3A, GDI2, EIF5, LRPPRC, ARL5B, RAB10, NGRN, GNPAT, AP5M1, AIDA, PRDX6, RP11-111K18.1, CDC23, HNRNPLL, GLT8D1, GRPEL2, TRMT1L, GABPA, AAGAB, LZIC, FAM20B, CCT4, CNST, XPO1, UBE2Q2,
SLC35A5, PREPL, NRAS, FOXN2, ZC3H7A, SDE2, TMEM50A, MFF, DNAJC8, ASF1A, CCNT2, TRUB1, MTX3, MPZL1, EIF1AX, ORC3, EPRS1, EID1, RPS3A, IARS2, DDX1, RSL1D1, CUL2, YWHAQ, RHEB,
TNPO3, ATAD1, MDH1, ELMOD2, C4orf46, PPP2CA, HNRNPC, RNF138, COPS2, TCTN3, ZNF410, ZFAND6, RPL6, NEMP1, NUCKS1, SMARCAD1, TMED10, PNRC2, RBBP9, PRKAR1A, MRPL19, BTF3L4P2, ADSS2, ENOPH1, DEGS1,
DDX50, NCKAP1, UQCRC2, GNAQ, SPIN1, UBTD2, SRP72, ZMPSTE24, THUMPD3, SELENOI, ORC5, CMTR2, ZBTB1, MAP4K3, TMEM230, DHX40, CALU, TBCE, DHX15, METTL4, WDR26, C5orf24, LARP4, HSPA4, HEATR1,
TIA1, PPHLN1, RBM18, RPRD1A, SUV39H2, PPP1CC, LYSMD3, UCHL5, FASTKD2, UBE3A, LIN9, MOAP1, FYTTD1, TP53RK, FCF1P2, TASOR2, EXTL2, ZMYND11, HLTF, PTCD3, TMEM263, AASDHPPT, ARPP19, STT3B, DCPH1,
TSEN15, GOLGA7, CANX, ELOA, MTNAP1, DLAT, HNRNPDL, EEF1G, RPS4X, ZMYM4, LRRC8D, NAA50, LARS1, RPN2, SLC30A9, RP4-657E11.10, VPS35, WARS2, GLO1, NRDC, HSPD1, RPAP3, TXNDC12, ZBTB33, ZFP91,
PPP2R5C, ATG5, NANP, CCT8, TSTD2, DCLRE1A, DENR, PDIA6, RMP64, ITCH, CUL5, GNA13, ARV1, HSPA13, RAB5A, SLC25A3, XPOT, TRAPPC13, IMMT, PSMD10, FAM8A1, PEX3, HMGN2, ZSCAN21, ST13,
CCNI, FEM1B, RAB18, FAR1, NT5C2, IMPACT, UBE2D2, RHOT1, CCNT1, RBM27, RP11-488L18.6, SLC30A6, SLC38A2, DLD, IFRD1, DARS2, DDOST, DUXAP8, KDELR2, MTCYBP14, THAP1, PAWR, SLC25A12, IFT52, PDHB,
MSANTD4, NDC1, CBR4, DSTN, SRPK1, ARCN1, TWF1, PSAT1, QKI, RPL11, HSPA9, CALM2, NAP1L1, UBE2E3, SPAST, CLTC, NUP54, SNX6, RAN, PSMD5, BNIP2, RAVER2, ZNF322, HDDC2, PPIL1,
SP3, RPS17, NKAPD1, CUL3, TFAM, PRKAA1, VEZF1, PPP2R5A, PAK2, ABCE1, EEF1A1, VDAC3, CBX3, HMGN1, EIF3M, CEP57, CDC42, ZNF260, ATP5PB, CREB1, VN1R42P, ATL2, ABCA11P, ACTR3, CCT2
